DNDI1417719
Homo sapiens, DGIdb

Targets (7):
- CYP1A2 (cytochrome P450 family 1 subfamily A member 2): DTC
- CYP2C19 (cytochrome P450 family 2 subfamily C member 19): DTC
- CYP2C9 (cytochrome P450 family 2 subfamily C member 9): DTC
- CYP3A4 (cytochrome P450 family 3 subfamily A member 4): DTC
- GLP1R (glucagon like peptide 1 receptor): DTC
- GMNN (geminin DNA replication inhibitor): DTC
- IDH1 (isocitrate dehydrogenase (NADP(+)) 1): DTC
